Organism: Mus musculus
Source: Mouse Genome Informatics, Mammalian Phenotype annotations of single-gene genotypes

Genes whose perturbation gives this phenotype (1):
- Ptgs2os (prostaglandin-endoperoxide synthase 2, opposite strand): Ptgs2os<tm1Scrp>/Ptgs2os<tm1Scrp> PMID:35365562

Phenotype: decreased circulating CCL3 level
reduction in the blood levels of CCL3 protein, a chemokine that is secreted by a variety of hematopoietic and non-hematopoietic cells upon stimulation and plays a key role in recruiting inflammatory cells (macrophages, lymphocytes, eosinophils and basophils) to sites of injury or inflammation via the CCR1 or CCR5 receptor; it helps promote wound healing by recruiting macrophages to sites of tissue injury; acts as a potent osteoclast activator and induces bone resorption; exerts HIV-suppressive activity; and inhibits hematopoietic stem cell proliferation
Identifier: MP:0031250
Synonyms: decreased circulating C-C motif chemokine 3 level; decreased circulating macrophage inflammatory protein 1-alpha level; decreased circulating MIP-1 alpha level; decreased circulating MIP-1alpha level; decreased circulating MIP1-alpha level; decreased circulating MIP1A level
Parent terms: is a decreased circulating chemokine level; is a decreased CCL3 level; is a abnormal circulating CCL3 level
